# Sebaceous Adenocarcinoma

Organism: Homo sapiens
Source: DisGeNET, all sources
Class: Neoplastic Process

Score 0.1 to 0.3 (2):
- MSH2 (mutS homolog 2)
- MLH1 (mutL homolog 1)

Score below 0.1, mostly text-mined (39):
- TP53 (tumor protein p53)
- CDKN2A (cyclin dependent kinase inhibitor 2A)
- CD274 (CD274 molecule)
- PLIN2 (perilipin 2)
- KRAS (KRas proto-oncogene, GTPase)
- H3P10 (H3 histone pseudogene 10)
- AR (androgen receptor)
- BCL2 (BCL2 apoptosis regulator)
- BRCA1 (BRCA1 DNA repair associated)
- CCNE1 (cyclin E1)
- CD44 (CD44 molecule (IN blood group))
- CDKN1A (cyclin dependent kinase inhibitor 1A)
- CTNNB1 (catenin beta 1)
- EGFR (epidermal growth factor receptor)
- ERBB2 (erb-b2 receptor tyrosine kinase 2)
- EZH2 (enhancer of zeste 2 polycomb repressive complex 2 subunit)
- F13A1 (coagulation factor XIII A chain)
- FGFR2 (fibroblast growth factor receptor 2)
- FHIT (fragile histidine triad diadenosine triphosphatase)
- GATA3 (GATA binding protein 3)
- GLI2 (GLI family zinc finger 2)
- MSH6 (mutS homolog 6)
- MUTYH (mutY DNA glycosylase)
- NRAS (NRAS proto-oncogene, GTPase)
- PIK3CA (phosphatidylinositol-4,5-bisphosphate 3-kinase catalytic subunit alpha)
- PTCH1 (patched 1)
- PTEN (phosphatase and tensin homolog)
- ZEB1 (zinc finger E-box binding homeobox 1)
- VEGFA (vascular endothelial growth factor A)
- BAG3 (BAG cochaperone 3)
- WWOX (WW domain containing oxidoreductase)
- KRT20 (keratin 20)
- SLC12A9 (solute carrier family 12 member 9)
- ZNF750 (zinc finger protein 750)
- PDCD1LG2 (programmed cell death 1 ligand 2)
- MIR184 (microRNA 184)
- MIR205 (microRNA 205)
- MIR211 (microRNA 211)
- MIR486-1 (microRNA 486-1)

UMLS: C0206684
